GO term: radial spoke assembly
Species: Rattus norvegicus
Database: Gene Ontology annotations
Description: The aggregation, arrangement and bonding together of a set of components to form the radial spoke, a protein complex that links the outer microtubule doublet of the ciliary or flagellum axoneme with the sheath that surrounds the central pair of microtubules.
Identifier: GO:0062177
Parent terms: is a protein-containing complex assembly; part of axoneme assembly
Aspect: biological process
Evidence codes: IEA electronic annotation; ISO sequence orthology

Genes annotated directly (3):
- Lrrc23 (leucine rich repeat containing 23): involved in, IEA; ISO
- Rsph4a (radial spoke head component 4A): involved in, ISO
- Rsph9 (radial spoke head component 9): involved in, IEA; ISO
